# SNU-423

Organism: Homo sapiens
Source: Harmonizome dataset Klijn et al., Nat. Biotechnol., 2015 Cell Line Gene Expression Profiles
Set type: cell line
Association: gene-cell line associations by differential expression of gene across cell lines
Measurement: gene expression by RNA-seq

High expression (588):
TFE3, HDAC8, SUV39H1, TAF9B, LAS1L, MAP7D3, SNX12, DAPK3, CNN1, RTL8A, GLIPR1, ACTR1A, MYH9, SH3BP4, CUL4B, ARAF, ABHD12, KIF4A, SPEG, NXT2, NONO, AP5S1, FZD2, CENPI, CREB3L1,
GBF1, DCBLD1, IRS1, CSTF2, MMP24, PDZD11, MOSPD1, UBTD1, WDR13, NEK6, HCCS, CCHCR1, RTL8C, NXN, CEP250, NTMT1, PPP2R5D, TEX56P, MAVS, CUTA, PDE5A, ACOT9, RANGAP1, TCEAL1, PBDC1,
FGD1, CTNNAL1, TSPAN4, UGCG, GNA11, GPKOW, LOC100505942, SLC22A4, GADD45B, UQCC1, ASXL1, BORCS8, DNAJB2, ERCC6L, CCDC22, NF2, DYSF, NR2F2, LACTB, SH2D5, PCGF6, SYNJ2, TUBGCP2, NKAP, PIN1,
RBM3, TCEAL3, TSSC4, ZDHHC16, PQBP1, SMS, ZC3H7B, FAM50A, TRPC4AP, AOX1, ERCC6, PFDN1, MOK, CNN2, RPP30, TGFB2, MAP3K14, KIFC1, PGBD3, NDST1, PGM5P2, CNPPD1, C11orf68, RIC8A, ZMIZ1,
LAMP2, NABP1, PAWR, ATG9A, LOC100128979, PIN4, RING1, PLA2G4C, WFS1, EIF5A2, TMEM14B, ACSL4, NMT2, TBC1D12, RCN1, ARHGEF18, LOC440028, TBC1D25, NEXN-AS1, ELK1, MICAL2, PGM3, MYLK-AS1, PAX6, STK11IP,
DRAP1, SEMA7A, MSN, CPPED1, MKI67, CRISPLD2, AGPAT4, CCDC124, AP1M1, PAOX, ARR3, PLIN3, KRR1, PABIR3, SLC9A6, PI4K2A, ZSWIM4, SH3BP5L, SOWAHD, RIPOR1, CPM, NID2, MPP1, SPOCD1, RNF25,
OTUD5, FLNC, MED16, KRABD4, MID1, LOC644936, DLGAP4, HJURP, ANKLE2, GOPC, NOL7, MCRIP1, KIF4B, ARHGDIA, ECI2, GATD1, NDOR1, L3HYPDH, LOC100129518, WDR1, ZNF414, PDLIM7, GPR176, TRMT2B, PRPS1,
APEX2, ITGA7, MIR3936HG, EDEM2, MTCH1, CCDC86, MYLK, GMPPA, MSANTD3, MAGT1, UBQLN2, GTF2H5, MED14, SLC25A14, PPARD, TSR2, ACTN1, MIR4690, BAG3, NHS, TRIM8, CORO1C, SKIC2, CYLD, ADAT3,
TRIM6, MRPL43, RUFY2, YY2, TSPAN10, EIF6, ZNF674, FSTL3, GLRX3, HABP4, ERCC2, RETREG2, ILK, PSMG4, POTEI, LOC285819, AGA, MAP3K14-AS1, DNAJB12, MAP4, POTEJ, PPP1R18, LOC100268168, PRPF6, MEA1,
SMARCAL1, ARL2-SNX15, LOC645513, CFAP58, LASP1, TMEM132A, OLFML2A, ARL3, BCAR1, ABI3BP, HAUS7, ADORA2B, RELA, KIFBP, RPL13AP20, EIF3F, WFDC3, FTSJ1, MAP1S, BDNF-AS, STC2, PXDC1, POC1A, SLC25A18, TCF19,
CITED2, SLC2A8, SF3A2, MIR637, ZWINT, TIMM17B, CRAT, IGBP1, TRIM52-AS1, PNPLA6, NELFE, MCTS1, GPRASP2, DHFR, FAAP100, ZNF343, RXRB, TEX28, MN1, POLL, PJA1, STX5, LOC100507002, TCEAL4, REXO1,
PLCXD2, C1GALT1C1, BDNF, UBE2A, TRIM6-TRIM34, NFIX, ZYX, ARMCX5-GPRASP2, UPRT, IKBKG, NEXN, HOMER3, PRAF2, DEPP1, MARCHF3, LOC100130331, SMPD1, LRRC20, CRY1, F2R, OPTN, WDR44, SPC24, DNAJC25-GNG10, TSC22D2,
CRSP8P, CEP162, TMEM14C, LRRC8E, PLEKHM1, SEPTIN9, ANAPC15, GLIS3, SLF2, MBD3, DOP1B, EEA1, CENPW, ERBIN, CAVIN1, MTCP1, GET3, ATRX, RASSF4, LINC02901, SART1, ABCB7, ARMCX3-AS1, SAC3D1, PLK2,
LMOD1, PIAS4, SNPH, POLN, VPS25, LOC100128077, TENT5B, DAGLB, CMTR1, ACO1, RTL8B, ADAMTS6, SF3B5, HRAS, NINJ1, PINK1, XPA, RBM41, RGMB-AS1, KIRREL3, HGS, EIF3G, WASHC2C, EOLA2-DT, NFKBIE,
ATXN1, VCL, TRIM68, SYNE1, KLC3, EPB41L2, TMUB2, FJX1, SMTN, HDAC6, PTPRB, ZNF608, CFL1, SPON2, WNT5B, BRMS1, ARL13A, SNX15, BOK, AJUBA, TMPRSS5, LOC100507554, DNAAF8, TRAF1, RAVER1,
TMEM158, RUNX2, ARFGAP1, PSMF1, USP9X, FKBP15, EMD, DRD4, YJU2, RNH1, FLNB-AS1, UXT-AS1, RNASEH2A, RRAGB, SEC14L1, CCDC85B, NSFL1C, TMEM40, MIR3655, NRM, GAS6, DUSP8, RSPH3, CMC4, RASD2,
SERPINE1, TPM4, MSRB1, BAG6, CWF19L1, NGFR, WDR46, TUBB2A, MAPKAP1, TRAF2, WHR1, THOP1, WASHC2A, DUBR, CCDC80, ARL2, TAB2, KIFC3, THBS1, TJAP1, COMMD9, LOC100507507, TCEAL9, PLCB4, CIZ1,
FAM3A, TLE4, PBX3, MAP3K7CL, NUP214, MBTPS2, FLNB, ZHX3, CCN1, FRA10AC1, KIF18A, KDM5C, POMT1, ZNF142, LRTOMT, MED24, SLC39A13, MYRF, ABHD8, GPR39, PSMD10, STEEP1, KLF7, ABCF1, MIR4315-1,
RAPH1, CIDECP1, CD82, ARRDC1-AS1, BORCS8-MEF2B, SNX33, ARID5B, SCML1, SNTA1, BRD4, APBB1, UHRF1, TLN1, LRRFIP1, DPP9-AS1, STARD4-AS1, COL1A1, PRR11, RANBP3, BCLAF3, LYPD1, SAPCD1, TAPBP, MRI1, MORF4L2,
RUSC2, COPRS, ABLIM3, MAGED1, SYTL4, FUCA2, TAGLN, SLC25A6, GLIPR2, WNK4, TSR3, ARMH4, LRSAM1, TMEM115, ZNF674-AS1, SLC13A3, FYCO1, ETNK2, BTN2A1, RBBP7, SPDL1, RABEPK, THBS2, GXYLT2, PABIR2,
APMAP, PDE6G, DHX16, SGTA, LOC286437, E2F1, RFLNB, USB1, BCCIP, WBP2, ALOXE3, DPP9, USP49, APLN, FMR1-AS1, RBM10, NREP, DNTTIP1, HPS1, COL5A1, NCOR2, PELI3, VAMP5, NAV2, POLR2E,
SCAND1, GTPBP2, MSL3, ABTB2, ATP6AP2, GTF2F1, ARHGAP17, COTL1, TRIM25, TPM1, MATCAP2, MRPL41, PATL1, DEK, RPL10, ASB1, RHOG, ZBED11, ORC3, CDK16, CARD10, CNKSR3, NUAK2, ZNF559-ZNF177, TNIP1,
ULK1, DSN1, MMP19, SLC9A7, RWDD2A, MIR4745, ZSCAN26, TRIO, PLA2G15, NME6, MIR3940, FAM120B, BRWD3, DYNLRB1, IGF2BP3, MRPL14, UBA1, DMAP1, TRAM2, IL17RA, PXMP4, ACD, JPX, CHMP6, TUBB,
MAN1B1, LCOR, DNAJC9, MICAL3, LEMD2, MRPL18, PPP3CB, MIR4746, ACAT2, KIF13A, RASGRF2, MIR4691, SLC39A7

Low expression (672):
LIPE, CNFN, LINC02878, F12, AP1AR, SMARCAD1, UBE2D3, KLHL8, LOC100507316, SDHAF1, LINC01547, MTPAP, SDAD1, ZNF770, LDHB, IREB2, RAB3D, TP53I13, N4BP2, ANKRD17, ANKRD46, ITPKB, POLB, AXIN1, OSTC,
SERPINI1, PTP4A3, LSM1, ADAMTS4, MTHFR, RCHY1, BAG4, LRFN4, ATP6V1B1, SMARCA5, MREG, PPA2, LTAP1, BOLA2B, XPNPEP3, DNAJB14, TM2D1, PRODH, INTS14, UBE2Q1, KIRREL2, ENOPH1, NAPG, TBC1D30, STAU2,
AP5M1, BTBD1, H3P6, PPFIA3, C12orf57, CHN2, MCCD1, C22orf15, MSI2, EIF2B5, RNR2, MT-TY, LIN54, A1BG-AS1, PIGY, POLR2I, MT-TC, METAP1, SLC39A9, TMEM68, KLHL28, ZNF146, ACRBP, LAMTOR3, TBCK,
AQR, DDHD2, RAB36, STAR, COX6C, CA14, FBXO15, BCKDHA, LGALS4, TAS2R19, MYADML2, VGLL4, TBL1XR1, CCDC7, POLR2H, FBXW7, SELENOF, PIWIL4, GPBP1L1, ICMT-DT, TERF1, CISD2, RAD21, SEPTIN3, PSPC1,
MTX2, DNAH6, RDH12, PAK1, ZHX1-C8orf76, ABHD15, ESCO1, LAMB2P1, FGD3, PARP6, ANP32A, MT-TP, URI1, SMG1P7, MAPK15, TET2, PTK2B, BICDL3P, ATAD3B, PLCXD1, PAPSS1, AQP1, CDHR2, EPN2, AGAP11,
SMIM22, PRR5-ARHGAP8, THAP9, TMC6, CBX3P2, H2BC18, LOC100506674, WDR88, AXDND1, EIF4E, ADIRF-AS1, HADH, G3BP2, GFPT1, MT-ND6, ACAP2, SEC24B, ICA1, FUT1, CEACAM1, UTP23, NR4A2, NSD3, METTL4, THEM6,
LOC100507258, SELENOW, RNF170, CHCHD10, LPCAT3, RNF139, RMND5A, ATL1, PIGF, ZNF805, CCZ1B, OVOL3, HEY1, LRRC8B, SLC9B1, C1orf54, TSPAN13, COX18, ULK3, DHX36, SARAF, TMX1, DLG2, C8orf76, TMEM184C,
TMEM70, NDUFA3, LOC100507373, RNU7-1, KANSL2, NT5M, HPSE, ZNF497, C8orf58, ARID1A, FRRS1, CACNB4, REM2, CYRIB, CD79A, FABP3, PHF20L1, CDK18, NTAQ1, MAK16, SKP2, MPPE1, ZBTB1, MIR4639, PSMG3-AS1,
C1orf56, LAMTOR2, RCN3, SREBF1, ZMYND12, INTS10, ANGPT2, CNOT6L, GOLGA6L5P, LILRB3, TOR1AIP2, MTHFD2L, SPRY1, PRR5, EIF1B-AS1, TMEM150C, OPRL1, ZNF747, ZHX1, LRFN1, LEAP2, THAP6, KRAS, SLC25A32, SLC15A2,
TMED10, COL4A4, CAMKMT, LRRC75A, ZNF780A, TRAPPC9, LARP7, ARFIP1, MCF2L, H2AC20, PTPN18, TMEM79, SLC71A1, GSKIP, THNSL1, HDHD2, RCOR2, CARF, NUP54, PDE4C, SULT1A1, MCCC1, MYO7A, RBM8A, SHF,
PEX2, CDC73, TGS1, ZNF565, AIFM3, TIGD2, HSPA6, LINC00324, DENND6B, ZNF233, GTF2B, AGL, FAM91A1, NKAIN1, MAP4K1, HELQ, BMERB1, GFM1, MT-TV, CSK, FGF11, SH3BP1, FNTA, RPRD1A, H2BC7,
PPP2R2A, EMC2, ZNF639, VMO1, ADGRL1, NDUFAB1, GSTCD, A1BG, MCTS2, CDC42SE1, CPLX1, PDE7A, USP14, PRUNE1, TBR1, CSTB, ENKUR, MGAT3, DPY19L4, CORO2A, ZBTB11, C1QL3, NDUFS5, GFUS, IMPACT,
TRIM13, BEGAIN, LEPROTL1, ZNF296, FBXO41, OTUD6B, GCOM1, PRELID3A, LOC90784, ZNF862, CCDC192, TUBA8, SERP1, ZMYM2, RGS16, FCGBP, GSR, NYNRIN, ZFAND6, HMG20A, TMEM135, GREB1, CSNK1G1, AKAP3, NDUFB9,
CPT2, ARID4A, IMMP2L, ZMAT3, PREPL, MT-ND5, ARL5A, GPX2, MYLIP, TRMT10A, EBAG9, CTDSPL2, ASIP, UBR5, PELI1, DQX1, LMTK1, GRIK5, MPHOSPH10, CEP76, EIF3H, ANP32AP1, MRPL1, TTN-AS1, CLUL1,
DCTN6, PCYOX1L, SPAG7, CAPG, TTI2, SOCS4, ZNF397, KRTCAP2, DAB2IP, SNHG15, MLXIPL, HOMER2, CHD7, TMEM147, PPM1N, PLA2G12A, COX19, SH3YL1, CLPX, LOC100507656, MYO1G, CCNT2, DLST, PLPP5, TFR2,
LNX1, ZNF507, LINS1, CLTRN, FP6628, NFATC4, TAF2, SIKE1, ODR4, STX17-AS1, GPR153, KCNQ4, SARM1, KLHL42, PDCD7, CNOT8, SPCS3, INTS12, ECH1, ZNF623, SPG21, ANP32CP, STARD7, NDUFS2, POLR2M,
PFKM, PLLP, BDH1, MYOM1, TPI1P2, PYCR1, VAPA, AIMP1, DNAJC27-AS1, NODAL, NCK1, BMP8A, SLC29A2, ZNF7, ZGRF1, HTR2B, PDE8B, HMGN1, AVIL, CRIP1, RMDN1, ADIPOR2, CHMP1B, MTRNR2L1, RO60,
WRN, MIR9-3HG, LAMA5, PTPN2, RSPH1, LOC100507564, USP8, DNAAF2, ARID3C, BEND3, WASHC5, ETNK1, MDM2, LRRC8D, SNORA31, EFNA3, DGAT1, NUDT14, RHPN1, MIR1291, ASH2L, ZNF252P, NECAP1, SPICE1, MBD5,
GTF3C3, MT-CO2, RINL, KCNRG, MOB4, VILL, SAP25, GSTP1, GATAD2B, ARIH1, TBX6, CNIH1, RASGRP4, B3GNT2, NSUN4, AKIRIN1, SEPSECS, PLPBP, LOC100506469, SMG7, MSL2, RNMT, RAP1GDS1, NKPD1, ZNF517,
MRPS18C, RBBP8, NUDT9, SCAND2P, CDNF, SULT1A2, ETV3L, COG2, FRY, UCHL5, SLC45A4, AGPAT5, OPA1, PPM1B, VIPAS39, LOC653712, ARFGEF1, OSGIN2, LOC100507217, DRAM2, LDLRAD4, NIPA2, CNBP, SUCO, KRCC1,
DNAJC17, PPP4R3A, THAP2, DCUN1D1, ZNF384, GTF2E1, H2BC6, SFT2D3, THAP1, RAB11A, LOC100506753, TMEM170A, ELAC1, OXR1, FAM13A-AS1, ABLIM2, ITGB2, MTBP, FUT2BP, JTB, EPC1, FAM151A, MIMS1, CARMIL1, SLTM,
B4GALT3, ELF2, RIMKLA, ATP2A3, DBT, ATP1A3, DDN, DNMT3A, KAT6A, TMEM74B, SPATA32, ZFPM1, SACK1H, BCO2, CHRNA3, COQ2, BAG5, ME2, IVNS1ABP, PLCG2, VDAC3, DPY19L3, GLS2, FANCL, ANKRD53,
FOXO1, PTGES, ZNF460, ZBTB42, MYO15A, MT-CO1, HCG11, SLC3A1, PTPN9, COX5A, TUBGCP5, CMAS, LYSMD1, INTS8, USP25, ISG20L2, CYBA, ZNF181, PRPSAP2, ACADM, BZW2, ZNF92, SERINC4, MCPH1, SINHCAF,
PHETA2, FGFR1OP2, SMIM19, TTLL13, BDH2, ZNF277, ESPN, TRPM4, FBXL14, PDP2, YBX3P1, VCPKMT, LRRC37A6P, PPP1CB, SLC33A2, OTUD6B-AS1, LOC100130027, MMAA, SH2D2A, TMEM41A, HNRNPD, NUDT19, CEPT1, MT-TE, SETDB1,
LOC100129033, BRSK1, NBN, WARS1, SLC46A1, RBM15, TGDS, TBX1, TFAP2E, PIH1D1, AFG3L2, MCM3AP-AS1, SEH1L, PRRT1, H19, NOTCH3, LOC100093631, MED30, ZNF260, NUP50-DT, TRMT10C, CCNG2, RAD52, NAB1, EXOSC4,
MAX, NRG4, NEMF, NCOA2, HR, CALML4, LOC100506207, MXD1, YY1, RHOF, TRAPPC8, CHRNA5, GART, MTDH, RHPN1-AS1, PCF11, GPAT2, TMED10P1, EXTL2, OBSCN, BRWD1, NDFIP2, FCER1G, SLC25A36, PDCD10,
NT5C3A, INSRR, CHTOP, AOX2P, COX6B1, FKBP4, CD4, GRID2IP, SBK1, KRIT1, TARBP1, CNOT7, TMEM145, SH2B2, ATAD2B, MDH1, MLH3, EBF4, LOC100289495, USP7, TM7SF3, GLI4
